Gene group: NIMA related kinase family (NEK)
Species: Homo sapiens
Database: HGNC gene groups
Description: The NIMA family of serine/threonine kinases is a diverse group of protein kinases implicated in a wide variety of cellular processes, including cilia regulation, microtubule dynamics, mitotic processes, cell growth, and DNA damage response. References: PMID:35409400.
Identifier: HGNC group 3420

Members (11):
NEK10, NEK6, NEK5, NEK11, NEK1, NEK8, NEK9, NEK2, NEK7, NEK4, NEK3
